GO term: negative regulation of T-helper 2 cell differentiation
Species: Mus musculus
Database: Gene Ontology annotations
Description: Any process that stops, prevents, or reduces the frequency, rate or extent of T-helper 2 cell differentiation.
Identifier: GO:0045629
Synonyms: down regulation of T-helper 2 cell differentiation; down-regulation of T-helper 2 cell differentiation; downregulation of T-helper 2 cell differentiation
Parent terms: is a negative regulation of immune effector process; is a negative regulation of type 2 immune response; is a negative regulation of T-helper cell differentiation; is a regulation of T-helper 2 cell differentiation
Regulates: negatively regulates T-helper 2 cell differentiation
Aspect: biological process
Evidence codes: IDA direct assay; IEA electronic annotation; IGI genetic interaction; IMP mutant phenotype; ISO sequence orthology; ISS sequence or structural similarity; TAS traceable author statement

Genes annotated directly (7):
- Anxa1 (annexin A1): involved in, ISS; IEA; ISO
- Ascl2 (achaete-scute family bHLH transcription factor 2): involved in, IMP PMID:24463518
- Bcl6 (B cell leukemia/lymphoma 6): acts upstream of or within, IGI with Il6 (negatively regulates T-helper 2 cell differentiation) PMID:12594267
- Hlx (H2.0-like homeobox): acts upstream of or within, IGI with Il4ra (negatively regulates T-helper 2 cell differentiation) PMID:16424184; IMP (negatively regulates T-helper 2 cell differentiation) PMID:16424184
- Irf1 (interferon regulatory factor 1): involved in, TAS PMID:11244049
- Socs5 (suppressor of cytokine signaling 5): involved in, IDA PMID:12242343
- Zfp35 (zinc finger protein 35): acts upstream of or within, IMP PMID:19783676
